Kinase: NTRK1 (neurotrophic receptor tyrosine kinase 1)
Organism: Homo sapiens
Source: KEA3, BioGRID 2021 library
Content: binding partners from BioGRID

Interacting proteins (1960):
PHKB, HIP1, COG2, FBXL18, CAD, USP48, GRB2, UBA1, UPF1, LARP7, RASA4, ANXA6, USO1, TUBGCP3, FUBP1, H2BC13, ADNP, PGLS, DIAPH1, OPA1, HLA-A, GPI, KLC1, EPN1, DDX46,
AP3B2, RAD21, DDX28, DCK, PPIP5K2, DNAJA1, NAA16, MMS19, ZNF497, ATP2C1, GCN1, EIF5B, SEC61A1, PRDX1, TANC1, XRN1, SCYL1, POLE, PSMD7, FTSJ3, SNRPA, PLOD3, YWHAE, EFTUD2, KIF3A,
YWHAB, TARS1, THOC2, PICALM, HTATSF1, OSBPL11, COPA, SRSF11, GRK3, RANGAP1, PRRC2C, TMPO, MRPL24, RALY, HELLS, TIPRL, CCDC6, SF3A3, ACADVL, PTPRS, TARS2, COG1, ANXA5, MOV10, MYO1C,
TRIM46, KLC2, VPS16, CAV1, GNB1, YTHDF2, CPSF7, NAE1, ACTR2, RASA1, TXNDC5, ZC3H11A, ERBB2, RUVBL2, FMNL3, PPP2CA, RPN2, MFN1, PSMA4, KIF5C, RBM39, CCDC47, DDX18, KIFBP, PHGDH,
SEPTIN2, PCDHGC3, TAOK1, GEMIN4, MED16, RBL1, HSP90AA1, MRPS9, CDC42BPA, SEC63, SDAD1, RPL7A, TAF6L, PLOD1, CSNK2A1, INA, CSNK2A2, LMNB1, CIC, DLGAP5, TTC27, DDX5, SPTBN1, MARK3, ARPC1B,
MRPL15, SYT11, RPS3, YTHDF3, DPP3, PPAT, PGAM1, CLIC4, MAGED1, EHD4, CCDC124, SBF1, DIS3L2, DHX16, CLPTM1L, NDUFS2, TTI1, VANGL2, ATIC, DHX36, EIF3I, TAX1BP1, ELAVL3, ABCD2, SACM1L,
ETFA, NOL9, SERPINB6, SAMHD1, EXOSC10, FASN, CTPS2, STAU1, DCTN2, RPSA, CHD1, OFD1, LUC7L, SFPQ, KIDINS220, SF1, AVL9, TMEM59, TNK2, PAPOLA, TXNL1, G3BP1, CEP131, TIMELESS, DDX56,
ARHGEF1, LUC7L3, COG5, STAT1, VCPIP1, IMPDH2, KIF21A, CHCHD3, FKBP5, PLS3, SARS1, ARHGEF7, EIF2B1, SMARCAD1, COPS4, FANCD2, MCM3, SMARCA5, TTLL12, TXLNG, CORO7, UBC, LMAN2, NAA15, UBR1,
ELP3, ABCF1, CIP2A, EIF2S1, CEBPZ, XPR1, PUS7, AKT1, LPCAT1, RPL10, CHD4, PIKFYVE, GLRX3, RPA1, WDR48, XPO7, C2CD5, BCCIP, CACTIN, SRSF5, CTTN, SNW1, SMC2, HADHB, LTF,
KCNH2, INTS6, SCARB2, GOT2, LPIN1, MRPS7, EIF4H, ATP2A2, STRA6, RET, IMPA1, TXN, PDS5B, CLPX, MFN2, PA2G4, EXOSC9, STRAP, SUPT5H, RPL8, SYNCRIP, LSM14B, RDH11, TGM1, HNRNPK,
LSM14A, UNC5C, YWHAQ, MTCH2, CRMP1, RDX, RAB3GAP2, CKMT1B, GAREM2, WDR11, HSPA4L, SLC25A6, IRF2BP1, GNPAT, ACIN1, PPP2R2A, TBL3, AMPD2, TPP2, USP14, FASTKD5, RBM12, GTF2I, UGGT1, HSP90B1,
PLXNA4, UTP25, PCDHB3, FXR1, NACA, WBP11, CWF19L2, PSMA2, EFL1, PGK1, NACAD, EARS2, POLR1B, WDR35, IDE, LTA4H, EPHB4, PDS5A, MRPL37, WDR59, RAB11A, PGRMC2, AP1B1, SLC1A5, USP11,
PLRG1, TUFM, DAB2IP, PLCG1, RPL15, ATL3, PRRC2A, ALDOA, HNRNPL, ELAVL4, CTBP1, CUX1, DAP3, PLAA, RPL29, PALLD, TALDO1, DDX42, LRWD1, SSR1, TBC1D10B, DRG1, TUBB3, SRSF1, VAPB,
RBM25, ATP2B1, FOXK1, SRPRA, PTPN6, CCT7, VGF, PRPSAP2, WDR70, PRKCA, COG7, DYRK1A, MSI2, IPO8, CCDC93, PIK3C2A, NSUN2, TUBGCP5, CTR9, SRC, CAT, VPS33B, GRPEL1, SMCHD1, SMC6,
MYO9B, XPO5, IMMT, MARK2, ACTN1, ABCF2, COPB1, SRP68, PYCR2, CYFIP1, SYT4, CEP97, SSB, DECR1, SF3B1, VIRMA, SNX27, TRIM33, CAPN2, PPIA, EIF4B, CTNNA2, MAP4K4, EEF2, COPB2,
HMGB2, EXOC5, KIF15, LMNA, FEN1, PFAS, CARM1, CNN3, TBCE, MTA2, SRM, SLC25A3, PPWD1, DSC1, EIF3A, DFFA, SRP54, QKI, ERGIC1, ZPR1, ZC3HAV1, PSMA1, PRDX4, HEATR5B, NCLN,
MCCC2, PMS1, CDK4, TOP3A, ANKLE2, ACO1, PSME2, NDC80, LIG3, ERCC6L, VTA1, SRP72, FRS2, VCL, WASHC4, HEATR1, NCBP1, HNRNPM, CTTNBP2NL, IPO7, DARS1, EIF4A3, PALS2, MAP4, SMPD4,
MYO1B, SF3B2, ERP44, DDOST, PRMT1, INPP4A, XPO4, FLNA, MEPCE, RUFY3, WAPL, STK11IP, STRN, RPS6, TCF4, CTNND1, GTF2F2, DHX57, XRCC6, KIF2A, KHDRBS1, EIF2B5, RPL3, ALYREF, WDR6,
POLRMT, RPL5, PPM1E, ELOA, NDUFS3, EXOSC4, RBMX, GEMIN5, STRN3, PPP5C, LRCH3, GGA2, VPS11, SHC4, MYBBP1A, NUP88, RELA, DDX17, LRRC40, BCAP31, NT5C2, TLK2, GRN, COG3, COPS6,
PKM, STT3B, C1QBP, DHX30, RTL1, MTHFD1L, ANP32B, SH3PXD2B, RAN, XRCC1, PIK3R4, HNRNPA3, ACAD9, RPH3A, CYFIP2, FKBP3, SFSWAP, VPS39, TRIP13, TSG101, CRACD, NELFA, LSS, LRRC59, TECR,
NEK9, SGSM3, AUP1, SMC1A, UBE3C, ABL1, SERPINH1, CTNNA1, IDH1, EEF1A1, ARHGEF40, OAT, RP9, LRRFIP1, H4C14, DNAJB11, PDIA3, RPL10A, PSMC1, IRF2BPL, EIF3C, UCHL1, NTRK1, GGA1, CHERP,
WASL, MAPK1, PNPT1, FDPS, BRAT1, VPS50, GAPDH, DNAAF5, LRRN3, NOTCH3, SUPT16H, FASTKD4, EIF2A, PLEKHA6, YWHAG, ZNF574, MON2, PRP4K, TMOD1, UGDH, DDX10, ABCF3, SMC4, ACOT1, TBC1D15,
OSBP, RSRC2, APEX1, MATK, KLHL22, CUL1, AGL, TRAF4, NONO, NUP210, HEATR6, CPSF6, TXLNA, TCF12, ZC3H7A, LGR5, STRIP1, PYCR1, HDLBP, SBF2, CLPTM1, PTPRF, SREK1, DARS2, SRSF2,
GTF3C5, CLTA, LARP4B, CTNNB1, PLEKHH3, IARS1, AP2A2, NNT, PDCD4, SRBD1, RBFOX2, LRCH1, PANK4, RBM15B, RBM4, P3H1, VPS52, MTHFD1, UNC45A, LPCAT2, MDH2, NHERF1, CLINT1, TCAF1, TPM4,
ERLIN1, IDH2, CLUH, LANCL1, FOCAD, EPB41L5, DDR2, MAP7D1, SEC24C, CDK2, PRRT4, SRGAP2, LYZ, PSMA5, HSPA6, CLASP1, PGAM5, CPNE1, HK2, NPM1, GFM1, TMEM33, SORD, DDX31, HSD17B12,
ACAT1, CHD1L, H1-2, CLCN5, OAS3, MAP3K1, PPID, DDX19A, PCM1, QRICH1, RPL4, TMEM132A, ADAR, CLASP2, PITPNB, EML5, RABL6, DNAJA2, HGS, ATP7A, PARG, SBNO1, NTF3, MEX3A, RPLP0,
CDK11B, TOP1, DIS3, WDR5, ASPSCR1, NUP85, HNRNPU, DDX39B, DPYSL2, PDXDC1, COXFA4L2, HSPA9, USP36, CEP170, TUBG1, L1CAM, PIGT, UBA6, OGT, GARS1, PLXNB2, MAP1A, SSRP1, CDK12, POLR3B,
BZW1, APEH, ZNF609, SLK, PCK2, ATP5F1C, SMARCC2, MAP1B, GSTO1, VAT1, CNOT9, PSMC2, PCNA, LTN1, AKAP8L, NCAM1, AHSA1, TNPO3, BSG, DBN1, TOM1, CPSF2, PPP2R5D, HSPA5, RARS2,
HACD3, SEC24D, SMS, SARS2, NEDD4L, VPS8, ITGAV, TRA2A, RAP1GDS1, QARS, EIF3J, KPNA1, ACTR3, RBM15, SEC24A, TTC28, SLC25A11, VPS45, TOR1AIP1, POLR1C, PPP1R12A, UCHL5, WASHC5, RPS4X, CAPN1,
MTA1, RANBP1, CDC27, SRRT, HADHA, RAB3GAP1, INTS5, IFT81, MIB1, CKB, JAK1, GSR, PPP1CA, GPS1, ELP2, PIBF1, EXOC1, NGF, MRPL44, PI4KA, ARAP1, ATP1A1, CSTF3, ALDH2, UGP2,
HNRNPDL, G6PD, KDM1A, CDK13, NOM1, PSMD14, SNRPN, GYS1, SNX1, PTBP1, EXOC6B, EIF3G, METAP2, KIF3B, MAP4K3, TFB2M, NCAPD2, WDR7, PDCD6IP, MCCC1, CLTC, IRF2BP2, BAG6, PPA1, COPS5,
KTN1, DCTN4, ABI2, USP47, ARFGEF1, XRN2, NELFCD, ASNS, PNKP, DICER1, PDIA6, AIMP2, GTPBP1, CD2BP2, CAP1, SEC24B, RNMT, THUMPD3, DYNC1I2, SLC25A22, IGF2BP3, ZNF629, DYNC1LI2, DOCK7, VWA8,
PPP4R1, CNOT12, GBA1, PSMC4, UBE2O, CCT6A, CAMSAP2, EXOC8, CAND1, EXOC3, SRSF9, ANP32A, PRUNE1, TUBGCP2, PPP1CB, H1-5, DNM1, THRAP3, ZYG11B, SFN, MRPS22, HLTF, CSNK1A1, HSD17B11, TSR1,
DNAJC10, EIF3B, FERMT2, SMG8, CRKL, ATP1B1, DVL2, RAD50, ARHGEF12, EXOC4, CDK6, ASCC2, APPL2, PREP, EHD1, ATL2, DCD, NIPSNAP2, HNRNPAB, RTRAF, PDXP, ATP12A, RPTOR, TKT, MARCKSL1,
BZW2, HMGB1, HDAC6, AP1G1, TLN1, CPSF3, PSMD8, RUVBL1, SCRIB, KPNA3, CDC37, ATL1, SEPTIN9, EIF3D, PIK3R2, ILF3, STIP1, PRKAA1, SNX17, EXD2, DDX24, VIM, SEC23B, RALA, OGDH,
LMNB2, LSG1, BLVRA, RBBP4, API5, MMUT, UBE3A, UBAP2, EIF3H, RPL17, PSMD13, H1-10, SKIC2, CAPN7, ANXA2, STOML2, RPL13, IQGAP1, IRS2, PABPC1, MAP2, ACLY, DCX, MRPS34, ILF2,
RGS19, ANKRD44, KIF5B, DLD, LDHA, OLA1, TRAPPC8, NAT10, EDC4, NOC2L, FHOD1, TBL2, NUDC, TELO2, RNH1, HNRNPH1, CCAR1, CRNKL1, MYH9, ESYT2, TACC3, PUM1, CKAP4, TBCB, EPS15L1,
CDK1, GAPVD1, DYNC1LI1, POP1, FARSB, HERC5, LGALS3BP, RBM28, PPIL2, TRMT10C, OXCT1, NCSTN, SART3, CCT2, RBM26, HECTD3, CNP, SCAF8, PNPLA6, GAA, DDX20, PSMD2, TRMT1L, RFC4, MATR3,
NPEPPS, RSRC1, XPOT, PRPF40A, CAMSAP1, LAMB1, AIMP1, ATP6V1A, PAFAH1B3, DHTKD1, MYEF2, EHHADH, MTDH, SF3A1, CUL4B, HNRNPA2B1, PSME4, PBXIP1, TSC2, TEX10, IK, FAM171A1, CCT5, TTN, SRSF6,
PROX1, SUGT1, VPS26B, STXBP3, TIA1, SCCPDH, ATP13A1, SEC23IP, LETM1, ACTN4, TUBB4B, KIF26B, TRIM24, EPB41, CCP110, NUP93, AKAP1, GTPBP4, ARHGAP35, GNAI3, HAUS6, U2AF2, YTHDC2, NUP155, TNPO2,
RB1, CAPRIN1, RHOT1, MAPK7, TOMM70, DPM1, GTF3C4, SLC25A5, TTK, MAPK8IP3, EPHA2, DDX23, TPI1, AKT2, MADD, PLD3, USP10, SKIC3, HAT1, NMT1, ECPAS, ALDH1B1, EIF4E, PFN1, GSE1,
UBE4A, KIF13B, TCOF1, BOP1, PDE12, FUS, NELFB, LIG1, PDHB, COPG1, ARAP3, ARHGEF2, TPR, MAT2A, U2AF1, SENP3, GGA3, UBXN7, FAM120A, PPFIBP1, CPT1A, TGM3, SRSF7, TBCD, NAP1L4,
AP1M1, RCC2, RNF20, PDHA1, SCYL2, PRMT3, COLGALT1, DHX8, RUFY1, ROR2, PSMA3, MLH1, TBK1, DNAJC11, ADD1, PRIM2, MYC, DNAJB1, COPS3, TCERG1, FMR1, USP9X, EIF3E, SYT1, SH2B2,
ENO2, KLC4, LARS1, RPS13, SEC23A, ACTR1A, XPO1, LIMCH1, UNC5B, PDGFRB, SPTAN1, LEMD3, VPS33A, HYOU1, SOS1, PNN, GPATCH4, NUF2, MCM2, PRKDC, SMARCA1, PSMD1, GNL1, YWHAZ, TBC1D4,
HNRNPC, SAFB, PIK3R1, TIMM44, CCNT1, NDUFA10, VAC14, MSH2, ASAP2, DOT1L, C7, SMARCD2, NUP160, SLC3A2, GLUD1, WASF1, PRKCSH, HNRNPA0, ACOT7, ACADM, SLC5A5, MED1, RPL19, GAB1, AP2A1,
RHOT2, PTK2, USP19, PTPN23, ZSWIM8, BTAF1, GSDME, ACSL3, LRPPRC, ATAD3B, OSBPL8, KPNB1, AFG2A, ERO1A, SLC25A1, FADS2, TUBB, DDX21, PRPF19, LCN1, ARID4B, CARS1, UBQLN2, AAAS, SH2B1,
POLD1, SYMPK, OGFR, PCBP2, AFTPH, DNAJC13, NES, ENO1, NRCAM, UBTF, PRPF4, ERP29, ACTL6A, ERLIN2, HERC4, HSPD1, FIGNL1, AP3B1, CLGN, WWP2, TRMT6, ARVCF, DPYSL4, SUN2, SLC27A4,
HNRNPH3, RANBP3, DCTN1, NAP1L1, VAPA, SGPL1, SORBS1, HSPA4, PFKP, RPRD2, ZNF598, PPP2R1A, PSMD6, COG4, HOOK3, ERCC4, EIF3F, DDX55, NANS, DYNC1H1, MIA3, VDAC1, TJP1, SYNE1, NPLOC4,
ABCB7, ACVR1B, VPS18, RPL7, SMARCD1, CBR1, HP1BP3, NASP, FARSA, BCLAF1, QNG1, MTCL2, CNOT1, LDHB, GDI1, FARP1, EDC3, NAMPT, BRIX1, TMEM131, GAREM1, POLA1, MRPL19, SRPK1, LLGL1,
PAPSS1, PRDX6, ARG1, RNPEP, RPL6, HSP90AB1, NCAPD3, DNM2, PC, HARS1, RPS6KA3, KPNA6, GPHN, PPP6R2, NUP188, TONSL, CHGA, SH3PXD2A, ANAPC1, EMD, WDR1, MCM5, ANKRD13A, RIC8A, MOGS,
RPS6KA1, RPL18, AASDHPPT, MTREX, HSP90AB2P, NCKAP1, VPS35, GNE, PPP6R3, ME2, RSL1D1, PHB2, SUPV3L1, SART1, DSP, LRRC47, SCAMP3, CERK, NKRF, LAS1L, LBR, DHX9, INPPL1, SOS2, PABPN1,
RINT1, EDEM3, IQGAP3, SEC16A, RPAP3, ABCB1, DLG1, GNA13, GTF3C1, MCM10, MED17, HPF1, RTCB, SCFD1, PES1, NOMO1, OXSR1, HAUS5, FSCN1, TRAP1, DDX6, LONP1, PURA, TFG, MSH3,
TRAPPC12, PRPF31, LAP3, PSMD3, LRRC41, CCT4, IRGQ, MSTO1, CDC5L, SHC1, AGO2, PRKACB, ZW10, IFT122, CSE1L, CUL2, CAPZB, GPKOW, DCPS, MAPRE1, DIP2B, WDR91, IPO13, NOP58, SMARCA4,
SLC4A7, AGPS, RRBP1, TFRC, ENAH, ABCD3, DOCK4, WASHC2A, HNRNPUL1, ADSL, POLR3A, SQSTM1, SIN3A, CALU, GNL2, DHX38, USP7, XRCC5, IPO5, LARP1, GLDC, AP3D1, NSF, NBAS, PTPRR,
CBLB, ZKSCAN1, IPO11, ANKFY1, DDX27, FIP1L1, KIF14, SAP30BP, ISYNA1, ADGRL2, PPP6C, RBM42, FAM91A1, NUDT5, CKAP5, TBC1D5, CLPB, PTPN9, ALDOC, GOLIM4, HK1, CCT3, RFC5, SNRNP200, EXOC6,
PGM2, STAT3, LIMA1, RFC1, ARIH2, PDGFRA, DDX1, RNF40, DOCK1, MDH1, PSMD4, VPS26A, PPP1R10, PSMA7, EEF1D, PGM3, SRSF10, CUL5, GNAO1, APMAP, HSPA8, WRNIP1, CDC42BPB, AKR1B1, OCRL,
IARS2, ECH1, NELFE, PABPC4, ATP5F1A, MTCL3, CACYBP, XPNPEP1, NDUFA9, ACTA1, IGLL5, STRN4, RPL13A, ZCCHC8, NT5DC2, GIT1, ACACA, SNRNP70, MICAL1, POLR2A, LYN, SORT1, CUL3, MYO5A, MIOS,
MAP1S, TNPO1, POLR2B, ASAP1, HSPBP1, ROCK2, RHOBTB3, DHX29, RPL9, UQCRC2, SOCS2, CALD1, NDUFS1, P4HB, RPN1, DCP1A, TRIP4, OTUB1, USP5, MSH6, CAPZA1, TUBB2B, TRAPPC9, MCM6, GLG1,
WDHD1, WRN, GTF3C2, CSDE1, ATP1A3, YWHAH, PML, ELAC2, SRRM2, KHSRP, YARS1, ABCC1, PTK7, RNF31, CHLSN, SLC12A2, KLHL13, AMFR, JUP, DCAF1, PRKD2, PUF60, DDX3X, NUDCD1, AARS2,
CHTF18, GATAD2B, DKC1, MRPL39, BICD1, PSPC1, ANXA11, METTL16, INTS1, HDGF, WDR82, ATG7, PSMC6, SPTLC2, ZC3H4, ARCN1, HUWE1, USP15, KIF2C, ABCE1, NUCLEOLIN, UPF2, EMC2, ZNF316, POR,
CLIC1, CDK5, DNAJC7, MCM4, NCAPG, AFG2B, VARS1, PSMA6, EIF2S3, MRI1, PDE4B, ATP6V0A1, ASCC3, PUM2, ARHGAP17, OGA, TUBGCP6, BUB3, ANKRD17, ESYT1, SHTN1, DVL3, SND1, EGFR, USP8,
LTV1, KPNA2, G3BP2, PPFIA1, NIBAN2, ACO2, ITGB1, PIK3CA, SUCLA2, ACBD3, DPYSL3, ELP1, EIF3L, FLII, LEKR1, PAF1, MRPS2, FKBP4, LARS2, NUP133, EXOC2, ROCK1, ATXN2L, HADH, RRM1,
MARCKS, TRAPPC11, MED14, EMC1, WARS1, EIF2B4, FUBP3, AAK1, PRPS1, PPP4R3A, SRPK2, LRRC49, GAB2, TRIO, CWC22, EIF2AK2, VPS51, RAB5C, PHOX2A, ARGLU1, TUBA1A, ZC3H15, ACSL1, EPM2AIP1, CPD,
AHCY, MFAP1, RALGAPB, WDR26, HNRNPF, RPS8, GIPC1, RABEP2, YME1L1, SF3B3, CS, NEDD4, ATP5F1B, HSD17B4, GBF1, MYH10, ATG2B, FANCI, EEF1G, GART, EPRS1, NUP50, CCDC88A, SET, ATAD3A,
LCMT2, EIF4A1, NUMA1, LEO1, TWF1, GMPS, DDB1, CBS, PDCD11, UBQLN1, CASK, NCAPG2, PSMC5, UHRF1, YBX1, MORC2, KIFAP3, MRPS35, PAICS, RBM14, GSTP1, ANK2, HNRNPUL2, SMARCC1, FABP3,
NAA10, TXNRD1, PTPN1, KIF4A, TSLIG3A, RPS3A, CSNK1E, MTR, EML4, ELMO1, EIF4G1, GOLGA2, RAP1A, DHX15, SV2A, MCM7, IDH3B, ABCD1, INTS4, KIF1A, WDR36, TMX3, MRPL3, MRPL28, DDX41,
PCMT1, UBAP2L, PRPF6, TFIP11, PPM1F, PELP1, HCFC1, PPIB, STT3A, ATP6V1B2, TOP2B, NDFIP1, MED23, DLAT, CBL, TLE3, RRP12, EWSR1, UQCRC1, TARDBP, PTPN12, PTCD3, THADA, UBA2, CALR,
EIF5, GDAP1, ZC3H18, DNAJB6, SNX9, ARPC2, EIF2S2, SLC4A1AP, VDAC3, FXR2, FAF1, NIPSNAP1, VCP, TRAF6, HIP1R, CANX, GET3, RPS2, IGSF3, PHB1, SARM1, EZR, ISLR2, SLC25A13, PUM3,
CPSF1, ALDH18A1, INSR, RPAP1, COPG2, S100A9, OSBPL9, STAM, PAFAH1B1, NUP214, DDX39A, PIK3C2B, CDH2, GIGYF2, NAA35, PCF11, NRDC, MARS1, ORC3, HSPA1A, HNRNPR, SDHA, PFKL, GTF3C3, VPS35L,
USP4, PRMT5, MAD1L1, IMPDH1, DSG1, LMAN1, RTF1, ZNF207, DBH, SMC3, PACS1, IPO4, RPS9, RPS5, PFKM, NAA25, PPP4R3B, TPM3, ERCC2, AFDN, ELAVL1, AFG3L2, PSMC3, TAF6, WDR81,
TRA2B, SNX2, URGCP, KANK2, IPO9, PRPF3, VAV2, RECQL, FMNL2, DNMT1, RIOK1, SYNPO2, GSPT1, DPP9, HDAC2, BRD3, ARHGDIA, SFXN1, PDPR, ALDH16A1, HSPH1, GPD2, PKN1, TSLIG3B, PYGB,
THOP1, GOLGA3, CFL1, SEL1L, STXBP1, USP39, DHX40, CPNE3, GNAS, SAE1, DNM1L, PLK1, AGK, CYC1, KARS1, PRPF8, MCMBP, RO60, PHLDB1, AK2, MRPL38, VDAC2, LUC7L2, NCAPH2, HNRNPD,
PIK3CB, MRE11, ATXN1L, RRM2, GNL3, SUMO4, KIF11, PHF6, BEND3, NOP2, RANBP6, PIK3C3, EIF4G3, AP2B1, THYN1, NUP54, RACK1, AQR, CSNK2B, PDLIM5, ALCAM, EIF6, PARP1, LRRC8A, ISOC1,
SMCR8, ANKRD28, WDR77, AARS1, ACAT2, COPE, HNRNPA1, FSD1, EPS15, NUDT21, CHUK, CDC73, GANAB, HAX1, RABGEF1, GPRIN1, KNTC1, ST13, HACL2, KYAT3, SERBP1, DBNL, RSBN1L, ARHGAP32, PPM1G,
RABEP1, NCAPH, HBS1L, STAT5B, TBL1XR1, SHMT2, ATXN2, EXOC7, DNAJC2, BTN1A1, PAK4, TRIM28, TCP1, GTF2F1, EEF1B2, PPIL4, NHLRC2, INTS3, LARP4, MRPS5, MAP4K5, SMARCAL1, RABGAP1, CNOT3, AGAP3,
PATL1, RTN4, METTL13, ESD, UFL1, CLNS1A, WASF2, XAB2, PAK2, ARHGEF11, GET4, GAK, PDIA4, APPL1, SFXN3, GGH, CCT8, AP3M1, RAD23B, SRPRB, MED12, SEZ6L2, ECHS1, GFPT1, PPP6R1,
DNAJC9, NTRK3, SPAG9, ETFB, PTPN11, DBR1, FBL, UBE4B, EIF3M, EIF4G2, HNRNPLL, PCBP1, SLC25A10, CCAR2, PSMD11, RRP1B, AIFM1, ABL2, NEMF, PSAT1, RNF214, MAGED2, HSDL1, RANBP9, MYO6,
PXDN, SLC16A1, NUP107, NGFR, MRPS27, IGF1R, CTPS1, ACAA2, TPTE, TMEM43, SEC31A, HSPB1, RNGTT, SRRM1, PGM1, U2SURP, HDGFL2, NARS1, HSD17B10, DPYSL5, STAG2, REPS1, SHC3, RPS25, BCR,
RARS1, CDC45, GPSM1, RPL14, PPME1, RFC3, KDM3B, NUP205, CMTR1, NOC3L
